Relations of Homo sapiens FNDC3A in MSigDB transcription factor motif sets, through Pathway Commons

FNDC3A has its expression controlled by EN1; TAL1; TCF3; TCF4.